regulation of GTPase activity
Xenopus laevis, Gene Ontology annotations

Any process that modulates the rate of GTP hydrolysis by a GTPase.

Identifier: GO:0043087
Parent terms: is a regulation of hydrolase activity
Child terms with annotated genes: negative regulation of GTPase activity (2); positive regulation of GTPase activity (5)
Aspect: biological process
Evidence codes: ISS sequence or structural similarity

Genes annotated directly: acts upstream of or within, ISS (4):
epha4.S, popdc1.L, epha4.L, popdc1.S

Further genes annotated to more specific terms (7):
rgs1.L, rap1gds1.L, dvl2.L, sh3bp4.S, rap1gds1.S, sh3bp4.L, dennd1a.S
